# Inhibitory neuron, Cortex

Organism: Homo sapiens
Source: CellMarker 2.0
Tissue: Cortex
Condition: normal

Marker genes (2):
- GAD2 (glutamate decarboxylase 2): experiment (PMID 32826893)
- GAD1 (glutamate decarboxylase 1): experiment (PMID 32826893)

Cell Ontology: CL:0008029
Papers: A single-cell atlas of the human substantia nigra reveals cell-specific pathways associated with neurological disorders. Nature communications 2020 (PMID 32826893)
